embryonic/larval dorsal vessel
Drosophila melanogaster, FlyBase phenotype annotations (phenotypic class, or the anatomical structure affected)

A contractile tube in the embryo/larva that extends from immediately behind the posterior commissure of T1 to the arthrodial membrane of A7, into which it inserts via two caudally directed muscles which connect to lateral apodemes in A8. Throughout its length, its lumen is enclosed by just two cardial cells. This single-cell thick layer of cardial cells is surrounded by a single-cell thick layer of pericardial cells, except in the posterior thorax. In this region, it is surrounded by lymph gland in the anterior thorax where it passes through the ring gland. The whole tube is attached to the anterior region of each abdominal segment boundary by alary muscles.

Identifier: FBbt:00001673
Synonyms: larval dorsal vessel
Parent terms: is a dorsal vessel; part of larval circulatory system
Child terms with annotated genes: embryonic/larval aorta (2); embryonic/larval heart (31); larval cardial cell (10); larval ostium (5)

Genes whose perturbation gives this phenotype (35):
- LanA (Laminin A): LanA<A6-36> PMID:10075841
- scw (screw): scw<5> PMID:9621427
- zfh1 (Zn finger homeodomain 1): zfh1<2> PMID:10375513; zfh1<2> PMID:16957952
- lbl (ladybird late): lbl<hs.PJ> (precursor) PMID:9342040
- mam (mastermind): mam<21> (precursor) PMID:9342040
- tin (tinman): tin<unspecified> PMID:10352022
- hh (hedgehog): hh<8> PMID:8660881; hh<hs.PI> PMID:8660881
- Rap1 (Rap1 GTPase): Rap1<CD3> (germline clone, maternal effect) PMID:9927420
- arm (armadillo): arm<2> PMID:8660881; arm<2> (precursor) PMID:9621428
- stumps (stumps): stumps<09904b> PMID:10224263
- slp2 (sloppy paired 2): slp2<hs.PC> PMID:8660881
- lbe (ladybird early): lbe<hs.PJ> (precursor) PMID:9342040
- tld (tolloid): tld<14> PMID:9621427
- dsh (dishevelled): dsh<75> (precursor) PMID:9621428; dsh<75> PMID:8660881
- sgg (shaggy): sgg<A.hs> PMID:9621428; sgg<M11> (precursor) PMID:9621428
- neur (neuralized): neur<11> (precursor) PMID:9342040
- slp1 (sloppy paired 1): slp1<05965> PMID:8660881
- byn (brachyenteron): byn<5> PMID:10457009
- puc (puckered): puc<S070806> (posterior) PMID:9409832; puc<S023803> (posterior) PMID:9409832; puc<S135108> (posterior) PMID:9409832
- ci (cubitus interruptus): ci<DR50> PMID:8660881
- how (held out wings): how<18> (embryonic stage) PMID:9169854
- Ca-alpha1D (Ca[2+]-channel protein alpha[[1]] subunit D): Ca-α1D<X7> (embryonic stage) PMID:9539432; Ca-α1D<X10> (embryonic stage) PMID:9539432
- shg (shotgun): shg<J2B2> PMID:10075841
- tkv (thickveins): tkv<7> PMID:9621427
- bib (big brain): bib<1> (precursor) PMID:9342040
- nkd (naked cuticle): nkd<2> PMID:8660881
- LanB1 (LanB1): LanB1<S3773> PMID:24935095; LanB1<S2941> PMID:24935095; LanB1<S0473> PMID:24935095; 5 more
- Galphao (G protein alpha subunit o): Gαo<007> PMID:10352022; Gαo<B97>
- bab2 (bric a brac 2): bab2<unspecified> PMID:18056427
- RyR (Ryanodine receptor): RyR<16> PMID:10811919
- wb (wing blister): wb<k00805> PMID:10189378; wb<k05612> PMID:10189378
- N (Notch): N<55e11> (precursor) PMID:9342040
- wg (wingless): wg<l-17> PMID:11076769; wg<hs.PN> PMID:8660881; wg<l-17> PMID:8582292; 2 more
- Delta (delta): Delta<RevF10> (precursor) PMID:9342040
- htl (heartless): htl<AB42> (embryonic stage) PMID:8957001; htl<YY262> (embryonic stage) PMID:8957001; htl<S1-28> (embryonic stage) PMID:9187139; 6 more

Further genes annotated to more specific terms (35):
dpp, da, polo, Lmpt, Hand, Mef2, amn, wupA, Mhc, apt, hypoC, jumu, CAP, prc, Tm2, loh, comt, Ctr1A, abd-A, org-1, Col4a1, pain, sd, Abd-B, Ork1,
mid, trr, svp, Ddc, mle, ena, trx, tup, Wnt4, Set1
